microRNA set: DCBLD2
Species: Homo sapiens
Database: miEAA, NPInter mature

microRNAs (126):
- hsa-miR-924
- hsa-miR-519d-3p
- hsa-miR-378f
- hsa-miR-4314
- hsa-miR-548i
- hsa-miR-3666
- hsa-miR-454-3p
- hsa-miR-4307
- hsa-miR-135a-5p
- hsa-miR-378i
- hsa-miR-103a-2-5p
- hsa-miR-513a-3p
- hsa-miR-323a-3p
- hsa-miR-876-5p
- hsa-miR-548l
- hsa-miR-527
- hsa-miR-4303
- hsa-miR-641
- hsa-miR-526b-3p
- hsa-miR-520g-3p
- hsa-miR-1260a
- hsa-miR-181a-3p
- hsa-miR-544a
- hsa-miR-130b-3p
- hsa-miR-340-3p
- hsa-miR-107
- hsa-miR-139-3p
- hsa-miR-545-3p
- hsa-miR-29b-1-5p
- hsa-miR-378b
- hsa-miR-1299
- hsa-miR-24-2-5p
- hsa-miR-30c-1-3p
- hsa-miR-20a-3p
- hsa-miR-144-3p
- hsa-miR-4262
- hsa-miR-1283
- hsa-miR-548g-3p
- hsa-miR-548o-3p
- hsa-miR-519c-3p
- hsa-miR-378e
- hsa-miR-378h
- hsa-miR-582-3p
- hsa-miR-433-3p
- hsa-miR-217-5p
- hsa-miR-548c-3p
- hsa-miR-181c-3p
- hsa-miR-4310
- hsa-miR-183-3p
- hsa-miR-300
- hsa-miR-301a-3p
- hsa-miR-34c-3p
- hsa-miR-93-3p
- hsa-miR-1224-3p
- hsa-miR-378d
- hsa-miR-944
- hsa-miR-28-3p
- hsa-miR-519b-3p
- hsa-miR-30e-3p
- hsa-miR-519a-3p
- hsa-miR-4295
- hsa-miR-30c-2-3p
- hsa-miR-578
- hsa-miR-19b-1-5p
- hsa-miR-570-3p
- hsa-miR-19a-3p
- hsa-miR-561-3p
- hsa-miR-548x-3p
- hsa-miR-224-3p
- hsa-miR-424-5p
- hsa-miR-708-3p
- hsa-miR-205-3p
- hsa-miR-548a-5p
- hsa-miR-338-3p
- hsa-miR-548w
- hsa-miR-3120-3p
- hsa-miR-484
- hsa-miR-200c-3p
- hsa-miR-200b-3p
- hsa-miR-361-3p
- hsa-miR-3065-3p
- hsa-miR-106a-3p
- hsa-miR-381-3p
- hsa-miR-466
- hsa-miR-1323
- hsa-miR-548d-3p
- hsa-miR-3145-3p
- hsa-miR-1206
- hsa-miR-3192-5p
- hsa-miR-520h
- hsa-miR-452-3p
- hsa-miR-548b-3p
- hsa-miR-548j-5p
- hsa-miR-548n
- hsa-miR-422a
- hsa-miR-130a-3p
- hsa-miR-3155a
- hsa-miR-3148
- hsa-miR-181b-5p
- hsa-miR-218-1-3p
- hsa-miR-1260b
- hsa-miR-518a-3p
- hsa-miR-494-3p
- hsa-miR-20b-3p
- hsa-miR-181d-5p
- hsa-miR-429
- hsa-miR-135b-3p
- hsa-miR-196a-3p
- hsa-miR-875-3p
- hsa-miR-142-3p
- hsa-miR-1236-3p
- hsa-miR-301b-3p
- hsa-miR-17-3p
- hsa-miR-187-3p
- hsa-miR-101-3p
- hsa-miR-106b-3p
- hsa-miR-497-3p
- hsa-miR-660-5p
- hsa-miR-302a-3p
- hsa-miR-559
- hsa-miR-551b-3p
- hsa-miR-128-3p
- hsa-miR-378a-3p
- hsa-miR-542-3p
- hsa-miR-548h-5p
- hsa-miR-378c
